Organism: Homo sapiens
Source: Alliance of Genome Resources disease annotations
Evidence codes: IAGP association of genotype and phenotype

Associated genes (1):
- FGFR1 (fibroblast growth factor receptor 1): implicated, IAGP PMID:15625620; IAGP

Disease: osteoglophonic dysplasia
An osteochondrodysplasia characterized by rhizomelic dwarfism, craniosynostosis, prominent supraorbital ridge, depressed nasal bridge, nonossifying bone lesions, and multiple unerupted teeth that has material basis in heterozygous missense mutation in the FGFR1 gene on chromosome 8p11.23.
Identifier: DOID:0111532
Synonyms: Fairbank-Keats syndrome; OGD; osteoglophonic dwarfism
Parent terms: is a autosomal dominant disease; is a osteochondrodysplasia
